Organism: Homo sapiens
Source: Enrichr library Jensen TISSUES
Set type: genes or proteins expressed in a tissue or cell type
Resource: http://tissues.jensenlab.org/

Genes (29):
IL25, TRAF4, TRAF3IP2, CCL4, IL17RA, PABPC1, RNASE10, TRAF5, NKAP, AAR2, TMA7, IL17F, RAB1A, DBR1, CD248, IL17RB, PGK1, IL17RC, TPCN1, NAA25, CDR1, CLC, PRPF6, POLR2B, IL17RE,
GAPDH, IKBKE, TRAF6, IL17C

Gene set: ACT-1_cell
